# Hepatitis

Organism: Homo sapiens
Source: Harmonizome dataset DISEASES Text-mining Gene-Disease Association Evidence Scores 2025
Set type: disease
Association: gene-disease associations from automated text-mining of biomedical literature
Measurement: association by text-mining

Genes (2826):
GPT, AFP, ALB, IFNA1, CD4, F2, TNF, IL6, IFNA2, IFNG, CD8A, GPT2, IFNA17, IFNA5, IFNA4, IFNA14, IFNA21, IFNA6, IFNA8, IFNA7, IFNA10, IFNA16, IFNA13, IL1B, IFNL3,
CYP2E1, IL10, CRP, TGFB1, INS, IL2, TLR4, CTLA4, CD274, IFNB1, IL17A, IL4, PNPLA3, CCL2, CXCL8, SERPINA1, IL1A, STAT3, PDCD1, IL18, SLC10A1, AKT1, CXCL10, CP, TP53,
GAPDH, ACTB, CYP3A4, PPARA, ASZ1, NR1H4, ACE2, CASP3, MTOR, STAT1, TLR3, PXDN, PXDNL, FOXP3, F3, BCL2, SREBF1, PIK3CD, PIK3CA, PIK3CG, TLR9, NFKB1, PIK3CB, IL22, CCR5,
SEPSECS, PPIG, HP, JUN, MYD88, CTNNB1, TLR2, TLR7, FASLG, IRF3, PRF1, CD81, HMOX1, PPARG, CCL5, CSF2, ACE, CCL4, KRT18, CD80, CD28, CASP1, HFE, CSF3, PTPRC,
GPC3, IL13, CEACAM5, ITGAM, TM6SF2, MPO, ICAM1, HGF, CD86, CD19, IFNAR1, CCL3, ABCB11, FCGR3A, MYC, ADIPOQ, PTGS2, NLRP3, FCGR3B, NCAM1, EIF2AK2, MAVS, ABCB4, CD68, PRTN3,
HAMP, TIMP1, KRT19, SLC26A5, LEP, HAVCR2, GZMB, ATP12A, ATP4A, ERVW-1, CD69, EGFR, CYP1A2, IL15, CXCL9, NFE2L2, GPX2, MMP9, SCARB1, HLA-B, CXCR3, SIRT1, GPX3, IL5, FN1,
C3, IFNL1, NFKBIA, CASP8, GPX5, GPX8, GPX7, GPX6, CYCS, ITIH4, AVP, CD34, ATP7B, IFIH1, HNF4A, HIF1A, MX1, CYP2D6, TNFRSF1A, HMGB1, CD40, HLA-A, IDO1, EGF, BAX,
CCND1, OCLN, APOB, ASGR1, KLRK1, CKM, DNAL1, CKMT1B, IL7, CKMT2, PDCD1LG2, CXCL1, CKB, CCR2, GCG, CYP7A1, CD163, SPP1, GOLM1, CD44, ITGAX, ISG15, HLA-DRB1, GGTLC3, JAK1,
CLDN1, IFNL2, LAG3, CD40LG, GGT1, LGALS3BP, CD1D, IRF7, APOA1, CYP2C9, CYP2B6, BCL2L1, MBOAT7, CD38, MAPK3, ACTA1, EPO, KRT7, ERV3-1, IGF1, ERVFRD-1, B2M, HMGCR, JAK2, KEAP1,
PTEN, COL1A1, CXCR4, CD27, IL33, ALDH2, REN, VCAM1, THPO, TMPRSS2, HSD17B13, SOCS1, DPP4, SMAD3, TLR8, SOCS3, STAT2, FGL2, FAS, PIK3C3, BCHE, TERT, SRC, TBX21, MMP2,
CCN2, APOE, CDH1, CLDN7, A2M, IL7R, OAS1, MAPK8, ARG1, UGT1A6, VWF, HSPA5, NR1I2, PCNA, ANXA5, PPARGC1A, LAMP1, UGT1A1, TNFRSF10A, EPCAM, CCR7, CASP9, CD36, IFIT1, TNFRSF25,
AGT, FASN, GPBAR1, UGT1A7, UGT1A4, IKBKB, NUP210, OPTN, CYP2C19, IRF1, KIT, SLCO1B1, UGT1A10, FGF21, BRAF, UGT1A8, TRAF6, NR0B2, SELL, F9, MTTP, SCARB2, GOLPH3, POMC, MET,
CDKN2A, TTR, IRF9, IDO2, CCL20, KLRC1, SMAD2, TJP1, NCR1, FGF4, FURIN, PIK3C2A, TBK1, HSPA4, BECN1, AHR, CD209, CXCL11, SERPINE1, FGF19, IFNAR2, FGF7, CXCR6, CXCL12, TNFRSF9,
FOS, TNFSF10, FGF10, SERPINC1, RSAD2, ADA, ERBB2, CREB1, FGF3, G6PD, IL2RA, FGF5, KRAS, LTF, FBL, HLA-C, FGF9, CCK, DNAH8, SH2D3A, TFRC, DICER1, ATF6, F8, FGF18,
PECAM1, FGF17, FGF16, FGF6, XDH, FGF22, ABCC2, IL10RB, FGF20, IL1R1, GSDMD, MRC1, B3GAT1, GSK3B, GSR, TYK2, FGF8, EIF2AK3, CD276, ALK, OAS2, THY1, IRAK1, ESR1, ERN1,
KDR, IFNLR1, HSP90AA1, ICOS, INSR, NQO1, DNTT, FGF2, RAG2, CHUK, RIPK1, CGAS, MB, CYP2A6, DHX58, H6PD, TIGIT, LGALS9, RNASEL, LGALS3, FAH, PLA2R1, ITPA, HSP90AB1, ATG5,
XBP1, CSF1, ELANE, CD5, IRS1, KLRD1, SCD, MLXIPL, TLR5, SREBF2, GLUL, FOXO1, ADH1B, TNFRSF10B, PTH, XPR1, MME, NOS2, LTA, TXN, TGFA, RELA, TNFRSF4, CXCL2, LCN2,
ADAMTS13, SLC35A2, AGO2, CTTNBP2, STAT5B, IL9, CCRL2, NCR3, ALPI, CISH, RIPK3, REG3G, CCR6, MUC1, IL22RA1, SLCO6A1, CYP2C8, ACOX1, TNFSF13B, SELE, STAT6, MAP3K5, CX3CR1, MLKL, RETNLB,
KLRC2, SP100, CCL11, MT1E, CFLAR, DROSHA, SMAD4, PLG, TG, KRT8, TRIM21, TLR1, PROM1, PPARD, STAT5A, LBP, AIM2, LDLR, KIR2DL1, XIAP, HNF1A, CYBB, SQSTM1, CYP1A1, ATG7,
CTRL, CD63, PDGFRB, FADD, ORM1, GOT2, LGALS9C, PLAU, AIRE, NT5E, STAT4, CLEC4M, PARP1, PPP1CA, FABP1, KIR2DL3, MCL1, LGALS9B, SMAD7, LOX, RETN, CXCR2, IL6R, ALPG, RAG1,
NAT2, BCL2L11, UGT1A9, MMP1, LPL, BCL6, BIRC5, NOX4, ORM2, OAS3, ADH1A, DDIT3, CPT1A, IKBKG, CYP8B1, ENTPD1, IL3, DNMT1, AOC3, SNAI1, ALPP, IMPDH2, USP18, IKBKE, HLA-DQB1,
MAT1A, CXCL16, EDN1, PLIN2, SLCO1B3, ADH4, GOT1, NPPB, IGF2, THBD, CD9, LY96, PTMA, GSTP1, UGT2B7, TGM2, HDAC9, CXCL5, TNFRSF8, H3-4, CXCR5, KLRB1, CDKN1A, ADAR, H3-3B,
ARG2, H3-5, SDC1, H3C12, H3C13, CAV1, TPO, CR2, ENPP2, ITGAE, PKM, NOD2, GCLC, ALPL, AXIN1, HLA-DQA1, IFNE, TRAF3, F7, ADH1C, IL1RN, ADAM17, KLRG1, CLEC7A, ENG,
MYOM2, FCGR2B, NR1I3, ALDH18A1, CD2, ABCG2, CX3CL1, SELP, IFNGR1, SOD2, TNFRSF14, BTLA, REL, APOBEC3G, MAPK1, BSG, MPL, CST3, CDK4, PPIA, CTSB, ELN, SYK, MGAM, RPS6KB1,
HJV, CDK2, AHSG, IL17F, CES1, CHI3L1, ACACA, MDM2, GSTM1, CCR1, DLAT, EOMES, DGAT2, FOXO3, SI, IFIT2, TIMP2, ANPEP, CXCL13, TRADD, SH2D3C, PRKACB, FLT1, UGT1A3, LPIN1,
GNMT, CYP3A5, AXL, DGAT1, UGT2B4, KLK3, PRKACA, ABCB1, HLA-E, SLC10A2, LTBR, FGFR4, GLB1, KIR3DL1, CEBPA, BDNF, CCNA2, ACKR2, IGF1R, CALR, PTPN11, PF4, NCF1, CPB1, CD1C,
GATA3, MMP13, NLRC4, NOS3, ATM, TXNIP, IL2RG, FTCD, IFNK, TNFSF11, SST, ADH7, FCGR2A, LTB, ARID1A, CYP27A1, PRKACG, UROD, UGT2A3, SLCO1A2, CD52, UGT2B15, XPO5, ATP8B1, APOH,
IDH1, IFIT3, IL11, GPX4, SLC2A4, FUT4, ISG20, CCL22, EZH2, COMMD1, CANX, MMP3, PNPLA2, CCL17, HAVCR1, EGR1, CD83, TPMT, STK11, BST2, UGT1A5, LECT2, COL1A2, RXRA, NCR2,
TSG101, PMEL, FOXA2, UGT2A2, GLP1R, ULK1, ABCC3, UGT2B11, MIF, IL37, IFI6, C4A, CTSS, IL17RA, CLEC4F, G6PC3, HSP90B1, UGT2B28, CEACAM1, TGFB2, OSM, TGFBR2, HPRT1, TLR6, MAP1LC3B,
BTK, TFR2, FCGR1A, KNG1, NOTCH1, IRF5, CSF1R, UGT2B10, G6PC2, NR3C1, IFI16, B3GAT2, PRL, NOX1, CD160, IL18BP, EP300, MAF, CD46, CD24, LOXL2, PCSK9, RASSF1, CCNL2, RHOA,
TNFRSF1B, CTSL, ANGPT2, ITGB1, TNFRSF18, UGT2B17, PRSS57, SAA1, APOC3, NLRP6, CD79A, CCR9, BHMT, IRAK4, ICAM3, APP, SOX9, E2F1, EIF2S1, NRAS, ABCA1, MAP2K1, TNFAIP3, ARID2, NELFCD,
TNFSF12, ACLY, SAA2, SLC25A13, LCK, GNLY, NAMPT, LOC102723407, AGER, MAPK14, GYPC, TBL1X, ABCC4, MAOA, MMP7, CCNB1, THBS1, IFI44, HDAC1, JAG1, SIRT3, FABP2, ABL1, NGF, NLRP1,
MAOB, CCL21, CDH2, PDGFRA, CCNG1, MYH14, NANOG, CDK1, EIF4E, CFTR, TMC6, SLC2A1, SDHC, KLB, GZMA, HSPA8, CD226, FGFR1, CXCR1, TFEB, TGFBR1, PIGR, DNMT3A, SLC40A1, JAK3,
AR, RET, AFG1L, CD55, PINK1, SMC5, CD33, CCL7, CREM, RELB, BCR, APOA2, MAPK9, ZEB1, NPC1L1, GCLM, MBL2, SSB, SOD1, KLF4, UNC13D, TIRAP, CALM3, DGCR8, PLAT,
PON1, MERTK, HSPD1, CEBPB, IL10RA, IGFBP3, ITGA2B, CCL25, CCL19, IFI27, DNMT3B, IRF4, ITGB2, NFE2, PLIN1, FLT3, RBP4, ADH5, LEPR, CDC42, PNLIP, REG3A, TIMD4, SLC5A2, IL12RB1,
IRF8, PYCARD, CIDEC, ATG12, OASL, XCR1, CTRB2, BRCA1, IFITM3, DDX3X, CTRB1, BGLAP, TK2, NKRF, LIPC, CLEC4G, ATF4, UCP2, PVR, HLA-DPA1, LIPE, BIRC2, FGFR2, APAF1, IFI44L,
ANXA2, GCK, RAF1, TREM1, APOL1, TOR1A, CAMP, DUSP1, NR1H3, STX11, HLA-G, CTAG1B, HSPB3, CALML5, C5AR1, GHRL, CBS, VDAC1, IRS2, IDH2, IL3RA, CALML3, CALML6, CALML4, PAX5,
HPGDS, SH2D1A, FABP4, DKK1, SORD, STXBP2, POU5F1, WNT3A, CD47, SLC27A5, NTSR1, H2BC21, SERPING1, SOX2, GUSB, PSMB9, CD244, IL2RB, THSD7A, CCNA1, HPX, DIABLO, SLC2A2, MAP3K7, SERPINA7,
LMNB1, ITGA1, NOD1, TCHP, SHBG, EPAS1, CD7, PPIF, TJP2, ACHE, RAB5A, POTEF, IL16, HRAS, GFAP, IRAK3, TYR, VSIG4, CREB3L3, CD247, IFITM1, IFNGR2, TNFRSF12A, ACKR1, KRT20,
KITLG, AGTR1, PTPN1, DNAJB1, ALDOB, TDO2, NOTCH2, TNFSF9, VTN, FFAR2, MMP8, SP1, YAP1, AKR1B1, ELAVL1, GDF15, GP2, CCNE1, NTRK1, NR1D1, AICDA, BAAT, DHFR, OGA, CYP7B1,
MX2, TNNI3, RBM8A, SPHK1, CD74, GC, TYRO3, SLC4A1, MMUT, ITGB3, IL4R, PPP1R3A, TIMP3, PTK2, ITGAL, PTGS1, EIF4G1, BNIP3, CD1B, MAP1A, EPHA2, S100A8, TEK, DUOX1, ZAP70,
CCL8, C4B, PDCD4, FGF13, AREG, EEF1A1, SHH, FOXM1, ATF3, TGFB3, PSMB8, ONECUT1, SPN, CNR1, IL26, ENO2, VLDLR, CCL1, CLU, NFKB2, MTHFR, SPINK1, SLC51A, GRB2, CEL,
MMP12, KAT2B, TNFSF4, IRF2, ADIPOR1, HLA-DQA2, IL18R1, CASP7, AIF1, RAB27A, FCGRT, ITGA2, AHCY, SLC51B, MICB, ATG16L1, ASPG, ASS1, TMC4, LGR5, ACTA2, ITGA4, CHGA, TICAM1, EIF4A1,
MFN2, SULT2A1, GBP1, AGRN, CD22, GAST, SLCO2B1, CDK6, NOG, AKR1B10, PLIN3, AMY2A, HMGCS1, SAMHD1, PRDM1, SMPD1, PDGFB, TIA1, ADIPOR2, TNFRSF11B, CRH, TBP, OPRM1, LRP5, GSTA1,
FTH1, BLVRA, CDH5, ADORA2A, MADCAM1, SLAMF1, TFAM, ATP7A, CDH17, RORC, UBD, KLF6, IL32, DNM1L, PI4KA, TSLP, ACSL4, DDB1, ANGPT1, COL3A1, SYP, ENTPD2, ENPEP, PI4KB, ADAM10,
SERPINA3, CD3E, IGFBP1, LAMP2, HSPA1B, PTGER4, LRBA, OCA2, CTSG, TMBIM4, DUOX2, LOC102723996, VIM, CCR3, LCAT, CD1E, FUCA2, EIF4A2, LPA, IL22RA2, CD1A, IL12RB2, AMBP, ENO1, SNCA,
ESR2, LRAT, ACOX3, PCK1, SELENOP, PPIB, CPT2, CEACAM8, IGF2R, GPC1, DHX9, PGR, NR5A2, GTPBP1, CDX2, DHFR2, CD5L, LMNA, ESCO1, TREM2, MMP14, XRN1, STUB1, MEFV, CRYGC,
TNFRSF13C, PLK1, MOG, TAC1, BMP7, CD70, CFH, HM13, MAT2A, IL19, APOM, TSHR, SLC11A2, SLC22A8, CADM1, CLEC4C, SNRNP70, PCBP2, S1PR2, APOBEC3A, IL33R, OLR1, PPBP, F11R, NPC1,
PRKCA, HNF1B, HSPB1, ESCO2, DES, TRIM25, ABCG5, CXCL6, MBP, OTC, CD82, IFIT5, CTSD, GFER, IL23R, PIWIL4, CDKN1B, ZBTB16, GADD45B, TSPO, PIWIL1, CD59, ICOSLG, YY1, UCP1,
WNT1, S100A4, LILRB1, PDE4A, ANXA8, APOC2, AKT2, SELPLG, LDHA, ALOX5, IL6ST, ARRB1, TOX, AAK1, NRP1, TANK, FUCA1, SERPINH1, TAT, HNRNPC, SOCS2, SQLE, MTR, C1S, ROS1,
MSTN, SNAI2, SERPINF2, EPHX1, IL24, AOX1, MUC2, TIPE2, STAB2, PRKDC, KLF2, FLT4, CLEC4E, GJB1, ALDH7A1, PF4V1, STING1, PCSK1, IL1RAP, ARRB2, TRAF2, SIGLEC1, APOA4, FFAR3, EIF4EBP1,
XPO1, FLT3LG, HBEGF, TRPV1, GLS2, AWAT1, FUT2, COMT, AGO1, BMP4, CD58, DBT, TNFRSF13B, ACSL1, GSDMA, HDAC3, COL18A1, ZEB2, PTPN22, CASP2, DEFB4A, GAS6, MYB, SPI1, IL23A,
HLA-DPB1, AMY1B, LIPA, TLR10, CETP, VEGFC, FGL1, FDFT1, PGF, BCL2A1, PDPN, CYP17A1, FOXA1, CD200, APCS, TCF3, TNFSF15, BMP2, ADCY10, NR4A1, TYRP1, ETS1, VSIR, ROCK1, CXCL3,
CXADR, SIRPA, AMY2B, NFATC1, RGN, ALG11, GLI1, DCN, DNAJB9, KAT2A, ATG14, H2AC18, IL21R, HK2, CYBA, AXIN2, MSR1, ANXA1, ANGPTL4, C1R, APEX1, RPTOR, RPS6KA3, LYPLAL1, RHD,
LYVE1, PEMT, SDHB, CYLD, NPM1, MAPK12, SPHK2, SLC44A4, RAB11A, ACADM, FYN, ATG3, CDKN3, PHGDH, LIN28A, HLA-DRA, H2AC20, RARA, GABARAPL1, OSBP, VPS4A, TRIM5, CREBBP, APOC1, KPNA1,
TRAT1, ARNT, CYP2C18, SIRT6, IRAK2, PRMT1, SHC1, ITK, PCK2, RARRES2, RUNX3, P2RX7, CASP4, SFRP1, SALL4, CFB, CNR2, CHIT1, TSC2, TWIST1, NPPA, STAB1, FOXA3, CIDEB, PDGFC,
BRCA2, CYP19A1, MAP2K4, CYP27B1, HDAC6, KHK, GATA4, G3BP1, ITPR3, MAP1S, PPP1R3B, CCR8, HDAC2, IL27RA, GBP2, CARD9, ALDH1A1, BMP6, NECTIN2, ACO1, ACADL, GABARAPL2, HCAR2, MMP10, NCOR1,
PTX3, PI3, NUCLEOLIN, TYROBP, GPAM, TOP2A, BIRC3, YWHAZ, PDIA3, DDX53, SIRT2, FABP6, AGTR2, H2AX, FGB, CCL24, SLC7A11, IL27, BBC3, MLH1, MAPT, ANGPTL3, ERBB3, CUL3, PBRM1,
LY75, INSIG1, NECTIN1, MAP3K11, LY75-CD302, RTL10, PMAIP1, HSPB2, PTPN2, MAPK11, MAPK13, RPLP0, CHEK1, TXN2, BCL2L2, LMNB2, HCAR1, GLS, GLRX, MFAP4, GAD2, WT1, GJA1, IL21, TXNRD1,
FCER1G, MAP1B, FGF1, ZC3HAV1, BAMBI, NCF2, CNOT11, IL25, SMARCA4, CYP3A7, RUNX1, NPY, CLEC1B, TNFRSF21, BRD4, OXT, GCKR, CD300C, PRKN, FABP5, PGAM5, HERC5, FCN2, TRIM22, THRB,
CTSA, CDKN2B, MAGEA3, TFF3, SEC14L2, KCNH2, AOC1, PLIN5, SESN2, GSDME, NTPCR, EIF1, B3GALNT1, JUND, EEF1A2, HMBS, RRM2, PRKCD, ABCG8, PIK3R1, PER2, CCN1, PRDX1, CYP1B1, CRYZ,
LRP1, UCHL1, ABCC1, ADH6, S100A9, ABHD5, CYGB, SHB, ID1, SERPINA6, CLTCL1, IREB2, LEF1, YBX1, RAD51B, ASGR2, RNH1, NFIL3, ACSS2, ABCG1, CLDN2, S100B, HMGCS2, DHCR24, KIR2DL4,
HNRNPD, VAPA, APOBEC3B, ADRB2, LAP3, SLC22A1, LIF, IL15RA, POR, NOS1, CTH, HBB, CCL13, HMGA2, TCF7, RBPJ, EIF2AK4, MBTPS1, LYN, CIITA, H4C6, PYY, SRSF1, C5, ALOX15,
LY6E, NOTCH3, SLC22A7, TNFAIP6, DEFB1, UNC93B1, EREG, PPARGC1B, RUNX2, ITGAV, CCL18, SLC47A1, MAP2K3, SLC27A2, TET2, SCAP, DDX6, PDE5A, MAP1LC3A, PC, IRGM, VNN1, SLC6A4, PTPRN, TAB2,
BAK1, DUSP5, MAP3K8, TFPI, C1QBP, RB1, CDA, MUC5AC, MFN1, TNRC6A, FADS2, NRL, FCN3, FTO, S1PR1, PLCG1, EDNRA, MICA, ELOVL6, CAMKK2, CYP2R1, RSPO1, CLDN3, CYP2A7, HDAC4,
FST, BACE1, AKR1D1, ITGA6, USH2A, TRAF1, GNRH1, ARF1, PSME3, GATA2, VTCN1, NR3C2, ULBP1, STMN1, FNDC5, NLRP12, CDR2, EDEM1, PANX1, BMI1, MDK, COMMD3-BMI1, HNRNPK, WNT5A, TYMS,
CCL27, CCL3L1, P4HA1, TNFSF14, CASP6, DNM2, CFP, FPR1, EEF2, C3AR1, ADK, ID3, MSH2, BIN1, EXOSC10, FUT8, TLL1, IGFBP2, IHH, PYGL, PYDC1, PCSK5, FTL, FGA, CALCOCO2,
GADD45A, PGK1, CH25H, METTL3, ACSS1, SOX17, ULBP2, IL38, MASP1, MGLL, H4C7, IL17C, CES2, DLK1, EPHX2, CD207, CHEK2, NUCB1, RO60, PLA2G2A, AURKA, INPP5D, PLP2, VIP, LIN28B,
CMA1, MGMT, SAMM50, CYB5A, IL34, ECHS1, SULT1C4, IFITM2, ALDOA, RIPK2, CCL23, HNRNPA2B1, POSTN, SRF, ITPR1, NCAN, FCN1, MYCN, LRP6, BNIP3L, MECP2, CLDN5, TCF4, DLL4, FCRL5,
LPCAT3, SIGIRR, PDGFA, TOMM20, RHEB, GLI2, CLOCK, CYP51A1, SPECC1, CLTC, RUBCN, SCD5, PLSCR1, RORA, JCHAIN, MKI67, RBL2, PSMD5, ACACB, TH, FDPS, CYP2A13, TPI1, F10, ACKR4,
PPP3R1, SKP2, ICAM2, CD96, TMPRSS6, IGFBP7, GH1, PRSS2, KIR3DL2, LPAR1, DRD2, MPPE1, PABPC1, SPARC, P2RY12, NAALADL1, TTN, CD99, CLDN4, HSPG2, CDC20, RASA1, CD48, EHMT2, MSLN,
XCL1, SENP8, OGG1, RICTOR, GZMK, VAV1, S100A12, PIAS1, SULT1B1, VKORC1, MTDH, ALDH1B1, COL17A1, PTBP1, RACK1, RNF135, RB1CC1, AMH, MCAM, SLC3A2, NF1, CD79B, BTRC, BCL3, SCT,
SLC6A6, NBR1, CCR10, SUMO1, HDGF, EEA1, FOLH1, LUM, PDE12, XRCC6, SLC39A14, ACR, FEN1, ACO2, CLIC4, FBXW7, TAB1, AMPH, NPNT, GSTA4, MRPS7, MFGE8, ZFP36, ATOX1, GZMH,
SERPINA5, ENDOG, LDHC, APLN, CASP10, INSIG2, WDR11, FLNA, ATG13, SLC4A2, SYN1, C1QA, EDNRB, GIP, COX4I1, DHCR7, CR1, HNRNPA1, HSD3B7, CYB5B, F2R, PSEN2, KIF1B, LILRB2, NCF4,
GSN, EPRS1, LYZ, VCL, SERPINA12, SLC22A12, RC3H1, HNRNPDL, SLC29A1, DNASE1, PNMA2, ADORA3, LETMD1, CD151, FBP1, RAC2, SDCBP, IL1R2, CCND2, SPTLC3, NNMT, CRY1, GSTA2, DDX5, TET1,
MVK, JMJD6, KPNA2, PSMA7, CYBRD1, ACP5, PRSS1, SOX3, ALCAM, LYST, SLCO4A1, CCL14, MYH9, SLCO1C1, HAO1, MAFG, TPH1, VPS4B, FGF23, CLTA, MASP2, KCNN3, ENDOU, POLDIP3, HBZ,
ITGA5, IFNW1, MUC16, RARB, CHIA, NES, AKT3, CFL1, SLC1A5, MUC4, PLEK, LRP2, HSPA1A, PSMB10, PYGM, RTP4, HMGA1, IL18RAP, KCNA3, SULT1C3, LGALS4, ACOD1, PKLR, DHODH, EHHADH,
VCAN, HBD, TAPBP, FUNDC1, FGFR3, RAB18, ERF, NFKBIB, KRT5, SLC28A2, NRF1, FAT1, SPTLC1, RABIF, GP1BA, HADHB, SLC6A3, MSH6, NISCH, SORBS1, XAF1, ILK, BCL10, FECH, PYGB,
CDK20, RPS6KB2, FPR2, PRKCB, ID2, GATA1, KIR3DL3, NLRX1, CWC15, DDC, SMPD3, NGFR, SLAMF6, EIF5, PLVAP, ERBB4, CPD, H1-0, SMPD2, PRDX3, CCNB2, KLRF1, NUMB, RPS6, CHKA,
KMO, LATS1, NAIP, SEPTIN9, NTRK2, IL13RA2, GTF2B, FGG, CIDEA, RPS6KA1, DAPK1, ACAA2, SLC30A10, GAK, RNASE3, MITF, FAM107B, NUMBL, CTF1, ATF2, AASDH, ATG4B, MAGEA1, FMO3, XRCC1,
THBS2, FAAH, RBX1, HAAO, CEP70, IL31, CYP4A11, DEFB4B, IL13RA1, GNAS, TRIM45, SERPINF1, SOCS4, PRSS3, YTHDF2, ALAS1, CXCL14, IL17RB, LALBA, SGMS1, MUC5B, KMT2C, P2RY2, FOSB, PDLIM5,
SERPINB1, FIS1, SMAD5, GATA6, LOC112694756, MAPKAPK2, IGF2BP1, TOP1, NOTCH4, AMFR, IL36RN, RHAG, RAD51, APOBEC1, HBE1, HLA-DMA, CPB2, SRY, SH2B3, ODC1, STIM1, F11, UVRAG, KLKB1, CMBL,
CLDN6, PRKCZ, CYP39A1, ACSL3, VEGFD, DST, TMSB4X, HOXD13, HDAC7, PLA2G4A, ESRRG, SPDL1, PSMD10, SERPINA4, HADHA, ACOT1, PAK4, FKBP1A, IL36R, POLI, KYNU, SMAD6, CD3D, SOCS7, PLEK2,
PTCH1, DDIT4, MT2A, GGPS1, TP53INP1, SLC30A8, ARID1B, PTGDR, PDLIM7, TOLLIP, ARF6, LAMTOR5, MAGT1, PCSK7, SULT1E1, DDX60, HMOX2, DUSP12, PNMA3, DEPDC5, SLC22A6, TJP3, BID, MAPK7, LOXL1,
CEBPD, GYPA, GDNF, SULT1A1, GOT1L1, ZUP1, PDK4, SUGCT, LRTOMT, FOLR1, PTS, EZR, FSTL1, GPNMB, BATF, UBA7, MSN, HTR1A, APC, ECE1, SUCO, MBTPS2, PML, PLAUR, ACOX2,
DEK, MCU, CA9, ILF3, HNRNPL, PLCG2, EIF5B, CLEC9A, TUG1, GHR, NAAA, PRKCE, VDAC3, AMPD2, EFS, RUMY4, CDK9, RBFOX3, PIK3R4, PADI4, PMS2, ESRRA, BMF, CCL26, TNFRSF6B,
CFHR1, FZD7, RNF31, KDM1A, PNP, SGK1, CD8B, CENPB, ROCK2, DOCK8, RAN, KMT2A, RRAD, TXNDC9, TRH, HDAC11, GNAQ, UNG, CMPK2, DPYD, P4HA2, AUP1, CARD11, NUDT10, TSC22D3,
CD53, HCST, TACSTD2, CPS1, STAR, YTHDF1, IKZF1, F5, PDX1, GCGR, APOA5, RYR1, TXLNA, SERPINB3, CCL15, NKG7, GSTM2, EIF4B, RBP1, NUDT15, NEIL1, CNTF, GABARAP, PDCD6IP, SIRT7,
CS, NOX3, BACH2, FOSL1, ANO1, CYP26A1, HAS2, SLAMF7, EGLN2, OAT, SAA4, ACADVL, CDKN1C, MALT1, UFM1, LGALSL, IL17RC, HINT1, ERCC6, FBXL2, TDP2, MMP11, SOST, BATF3, EGR2,
UBE3A, MUSK, FOLR2, DGUOK, ATG10, PTGES, PTK2B, BBOX1, SFRP5, SLC2A9, NOX5, ACKR3, RNASE2, SLC28A3, CRY2, PRMT5, HSPA9, COPS5, DFFA, SPTLC2, SMO, ESM1, DDX17, CTCF, AZU1,
SCTR, SUV39H1, MAG, MS4A1, DUT, CLEC11A, SRSF6, NKX2-1, FKBP8, PEBP1, ALAD, RPLP2, MFF, CCND3, CMKLR1, ASL, ACADS, SETDB1, GPC5, P4HB, CASP5, GDF2, KL, DLST, WNT3,
XRCC5, NPHS1, ACVR2A, PRKG1, NEFL, PRDM2, FHL2, TNFSF18, BPI, SLC2A3, NFKBIZ, JAG2, PPM1A, HCFC2, SRXN1, NFATC2, PSAT1, MC4R, STX17, TIAL1, ZC3H12A, ST6GAL1, SAV1, RECK, CDC25A,
LSM2, ZFYVE1, CFL2, WEE1, BGN, CDIPT, CCNE2, COX17, CA3, DNASE1L3, GBP5, DCK, CTSK, PRDX6, CD2BP2, HSH2D, FAF2, CDK5, WDR18, MAP3K12, NEK7, GH2, MAP2K7, ERO1A, PFKFB3,
SCIN, DHX36, CD177, TERF1, BTN1A1, CD200R1, NEDD8, ZHX2, PXN, EPOR, FOXO4, WAS, CA2, CYP4F2, APOF, ORAI1, CUL5, HLA-F, LPO, SIGLEC7, SLC25A15, LIFR, SLC11A1, MUC6, DMD,
PRDX2, CSTB, GTPBP4, NDUFA12, PLIN4, PPP1R15A, PSME1, ELOVL5, ITCH, HTT, OR51E2, NLRC5, MMEL1, HBA2, MOGAT1, PDIA4, GGT7, SOD3, RHOB, HDC, ULBP3, DENR, SFTPD, FETUB, TCF7L2,
DEFB103A, HSD11B1, GSK3A, TRAF5, MAP3K1, FABP3, PHB2, SOCS5, ZBP1, AIFM2, ENPP1, CNOT1, RRM1, HNRNPH1, AGFG1, CUL4A, SLC45A2, MAT2B, WIPI1, HDGFL1, ANG, ITIH1, SIRT4, RAPGEF3, ALAS2,
ACBD3, RAB7A, TGFBR3, SAP30, IFI35, NUPR1, CENPV, HLA-DRB5, SLC27A1, ELF3, SH3BP5, SLC22A2, CLPP, COL4A1, CYP2J2, SPART, RNF125, FOXP1, PRNP, GPI, SLC16A3, GJB2, PEPD, HCFC1, RALA,
RARS1, CFD, GP6, GK, RAC1, UBE2N, KMT2B, GSTM3, CTSC, TUBB, KRT14, HADH, ACSL5, PROS1, HIF3A, ITLN1, AZGP1, TAB3, HTR2A, TPCN2, GYPB, TPX2, TNNT2, HRH2, PPP1CB,
HKDC1, IL17RE, HSD11B2, CCDC85B, LGALS1, VAMP8, ADM, S100A11, CDC25C, TRPV4, KRT23, GPR55, DCP2, DLL1, CTPS1, CSH2, PDE7A, HNRNPU, TCN1, ANGPTL8, DDR2, PPID, ATIC, CENPF, PTPRO,
DEFA1B, IZUMO1R, GOLGB1, CHMP2A, ANK1, RHO, CYP11A1, GK2, APEH, APOBEC3F, PFKM, PAEP, PTGER3, KDM6B, IAPP, TNFSF8, TMPRSS4, GBP3, MARCO, UBC, METTL14, HLA-DOA, DLD, CREB3, VIPR1,
HPN, ALLC, LBR, IQGAP1, TRPA1, UBE2L6, SERPIND1, CORO1A, TALDO1, NCOA5, DFFB, RPL13A, BICC1, SOX4, TMPRSS11D, DVL1, PGLYRP1, KCTD9, TRIB3, LGALS8, CSH1, PPP2CA, EDC4, NLRP2, PSEN1,
SP3, SRFBP1, FAP, ATP5PO, MYOD1, HMMR, HBA1, UBE2S, SRSF2, YWHAE, MT1G, ASAH1, S100A6, USP7, SH2D1B, FCRL4, HTATIP2, HIC1, DDX41, CD84, CARD10, GRN, NKTR, TNIP1, TRIM33,
PDE6B, CDK7, DEFA5, TICAM2, EPS15, RAB10, PAPOLG, LPCAT1, HNMT, TWSG1, TCF15, TLN1, FNDC3B, ASNS, ATG101, AVPR2, DNASE2, SLC16A1, CRTC2, PIGA, HRK, PRKAA1, KHSRP, CNTNAP2, FBXL20,
CTBP1, ADAM9, SLC6A19, DYNC1I2, GCH1, RARG, AURKB, DDX1, LTB4R, E2F3, CALCR, PDE4B, PLA2G10, UQCRC2, RDX, CUL1, ABCB7, SARM1, IL20RA, TET3, CD3G, RNASE1, DR1, CSK, SAG,
PRKD1, GADD45G, CLEC5A, SRSF3, SOS1, PIAS3, CCNT1, ADA2, DDAH1, P2RX4, SC5D, AQP3, CSF3R, PARK7, CSN2, AKR7A3, EXO1, PCBP1, NR1D2, CLEC4A, RAPGEF4, FCAR, SIRT5, MAPRE3, GRIN2B,
PCYT1A, PIKFYVE, UBE2I, SHARPIN, SKP1, IGF2BP3, WNT2, TMEM37, NBAS, BLVRB, BUB1B, TNFRSF17, CIRBP, WTAP, HHEX, TNPO3, PLA2G7, RPL5, KLF10, CLEC6A, APOBEC3C, SCAF11, NR4A2, SLPI, NTS,
BTNL2, ALKBH5, YTHDF3, GLI3, NCOA4, FADS1, RYR2, STAC, ITPR2, IFI30, SULF2, MOGS, NF2, SAA2-SAA4, PAH, EGLN1, HS6ST1, PRDM16, UFC1, NFAT5, POLG, PDGFD, NINJ1, TRIM14, CES3,
GMPS, USF1, PGRMC1, ABCE1, GSDMC, ECM1, RNF7, IGLL1, CYP24A1, CSNK1A1, ARHGEF6, DAG1, MC3R, VHL, FLII, HSPE1, ATF5, GGT5, HLA-DQB2, GDPD3, SLC31A1, RHOC, FDX1, PROX1, TAAR1,
PTPN6, DDAH2, STX19, NPC2, DDRGK1, NELL1, PLP1, TACR1, IFIT1B, TGFBI, CXCL17, AP3B1, RNASEH2A, MAFK, DEDD, EFNB2, AFM, PTTG1, NTF3, SLC22A5, ERAP1, PTGER1, SLC15A1, EPB41, FAM3B,
SNRPA, CLDN9, MAP2K6, FBLN2, AKR1C3, SLC5A1, DNAJC3, S1PR3, MYO5B, ATAD1, SPINT2, VEGFB, E2F2, SAMD9L, NEIL2, FOXP2, SDHA, CPT1C, LSM1, FOSL2, SMAD9, NCOR2, EPHB2, CBL, GRP,
KHDRBS1, MAN1B1, SRSF4, TEAD1, SFRP2, SCARF1, COMP, IL20RB, DLL3, ADORA1, LGI1, PDE3B, SYNCRIP, MAP3K13, TF, HK1, KCNJ11, SOX10, SLC47A2, UBE2L3, MEF2C, YTHDC1, BTN3A1, HAL, ZNF683,
GPAT3, WIF1, SOS2, NCOA1, LRP8, OSCP1, VMP1, SAMD9, IL17D, LDHAL6B, ARAF, CPEB1, UBA5, DYNLT1, CD248, DIO2, TAGLN2, BANF1, SLC16A4, FKBP5, PTGDS, SLC22A9, SP7, PAPOLB, OSBP2,
KDM5B, EML4, LDHAL6A, FCRL3, ANXA4, LOXL4, PDYN, NPAS2, DHRS11, PROCR, BRD3, NXN, SCAI, TLE1, CAPN2, TYMP, NFATC4, PSAP, MARVELD2, STK4, CDC16, PAPOLA, PPY, CAMK4, EIF4A3,
TAX1BP1
